Gene list: sarcomatoid mesothelioma
Species: Homo sapiens
Database: Harmonizome dataset DISEASES Text-mining Gene-Disease Association Evidence Scores
Set type: disease
Association: gene-disease associations from automated text-mining of biomedical literature
Measurement: association by text-mining

Genes (29):
CALB2, AHNAK, THBD, KRT5, TLE1, PDPN, MSLN, CD274, PTGER4, NAPSA, TAP1, WT1, TXN, PNMA2, UMOD, CALD1, CD86, EPCAM, KRT18, CD68, CD276, NKX2-1, CTSS, CCN2, THY1,
CALM3, CALM2, CALM1, CTSB
